H3K4me1 MEL cell line mm9 (part 1 of 2)
Mus musculus, Enrichr library ENCODE Histone Modifications 2015

Set type: genes marked by a histone modification in a cell type, from ChIP-seq
Resource: http://genome.ucsc.edu/ENCODE/downloads.html

Genes (4169):
Gpat4 Or2at4 Entpd1 Rdh13 Ly9 Pdcd1 C1qtnf1 Efna1 Lgals7 Mnmip1 Cxcl5 Guca2a Mapk11 Or5ac20 Tspan15 Kif18b Vax2os Rnf13 Ap1s2 Mtch1 Ppp1r21 Zfp652 Sgca BC017643 Tmem232
Pros1 Rem2 Dus1l Grhl3 Slamf1 Capza1 Limd1 Cd7 Slc66a2 2010204K13Rik Ddx39a Mki67 D030028A08Rik Gripap1 Adgre4 Arl4d Rangap1 Klf1 Tmed3 Prrc2a Apex2 Nr4a2 Tsen34 Hdhd5 Ube2o
Mogat2 Tuba1b Mir222 Ssh1 Me1 Gemin8 Homer3 Ciao3 1700007L15Rik Pik3ap1 Tmem52b Vdr Chn1os3 Hes2 Amfr Myl7 Rom1 Nfe2 Ptgdr2 Cxcl10 Gstt1 Mir145a Susd1 Mbnl1 Gm5544
Tdrd3 Cox6a2 Snora68 Gck Smu1 Polr3c Ltbp4 Aqr Pyroxd2 Ccdc120 Cttnbp2nl Kif18a Pif1 Samd8 Ankfy1 Spaar Zfp770 1700010I14Rik Mt4 Ap4s1 Lag3 Gm10658 Piga Zbtb9 Zer1
Mccc1os Dis3 Supt20 Vmn2r100 Ndufaf7 Ca13 Rhod Arhgap12 Asb17 Trim15 Tex22 Nlrp10 Tmem168 Eya3 Vamp3 Pogz Mbp Prg2 Mir3101 Crlf3 Fgf2 Dok3 Ctbp1 Zfp750 Pxt1 Rreb1
Atpaf2 Sgsm3 Irf2bpl Renbp Kmt5b Hbs1l Ppfia4 Zbtb14 Smc2 Plekhg3 Cyp17a1 Lkaaear1 Hbb-bs Adat1 Gtf3c3 Rnf8 4930528D03Rik Ubash3a Tor4a Sema3f Tnk2 Kdsr Trpv3 Phtf2 Tomm6
Reps2 Fam120c Zfp706 Polr1c Ppp1r9b Btn1a1 Tdg-ps2 Pdlim7 Tnfrsf1b Ten1 Hoxc5 Adat3 Slc22a3 Ndufa13 Nop10 Slc1a5 Tmem170b Exosc8 Zfp426 2310015A10Rik Psmc3 Otud5 Srr Kras Emc9
Eif4enif1 Khdc4 Bbip1 Nat2 Ppbp Efcab8 Defb19 Zhx1 Zfand3 Zfp629 Kcnn4 Inhbc Lrrc3 Lurap1 Muc6 Mir467f Copz2 Rasl11b Daglb Slc45a4 Snai3 Abcc10 Ppm1a 1110036E04Rik Trpm4
Srpra Oasl2 Mmp27 Vegfd Arl5c Mir149 Dio2 Klf5 Dram1 Prph2 Atf7ip Pwwp2a 2700099C18Rik Acbd7 Tmem139 Vdac2 Parg E130308A19Rik Loxl3 Zmym4 Msn Tyms H2-D1 Nfkbie Ddx11
Kctd2 Muc1 Stap1 Exosc9 Polr3d Pln Cgrrf1 Sost Siglec1 Traf4 Prdx1 Tsen15 1700028I16Rik Plin3 Ano9 Egr2 Mir5131 Wif1 Gtpbp2 Prrc2b Elp3 Vwa7 Klhl4 Dennd2d Gipr
Hycc1 Septin4 Recql5 Selenbp1 Tkfc Xkr8 Zfp142 Pisd-ps2 2610507I01Rik Eno3 Cbr4 Narf Cyria Gm20257 Pdp2 Stox1 Traf3 Zfp661 Rfwd3 Enkd1 Ehd2 Zfp185 Tmt1a Prdm9 Phyhd1
Lynx1 Retreg3 Bcas3os1 Lysmd1 Gtsf1 Osgin2 Zfp738 Psmb10 Ahctf1 Spcs1 Poli Cab39l Osgin1 Actn4 Trp53inp1 Fam149b L3mbtl2 Plb1 Pi16 Zfp942 Edem3 Zfp74 H2-T24 Luc7l Ezr
Pnrc2 Tbca C1qb Mir1933 Zbtb22 Zfp839 Aqp9 Mir155 5033406O09Rik Vapa Smc6 Gramd4 Ep400 Cbln3 Itga6 Pcbp2 Vtn Akna Fam117a Glud1 Dera Nkrf H2-Oa Mir101b Hfe
Shbg Eif1b Prrg1 A330035P11Rik Mro Kcnh3 Clk2 Smtnl1 Wdfy4 Trit1 Cebpe Srsf5 A330009N23Rik Dync1i2 Cic Psmc6 Gigyf2 Rufy4 Cul5 Dusp8 Cep72 Med14 Pcgf6 Rtn3 Tfr2
Spring1 Mta1 Tmem169 Csnk1d Adgrg1 Scyl1 Prelid3b Twsg1 Smim8 Atr Tmcc2 Ttyh2 Tasor Polh Arid1b Pdzd7 Exosc3 Cox17 Ppp4r1 Sema4b Uevld Frat1 C130083M11Rik Actr10 Psmb5
Ctrb1 Mir210 Cers1 Appl2 Gm6654 Pgam1 A530088E08Rik LOC666331 Sp2 Defb8 Arl8a Tnni2 Tmem202 Arhgap19 Rnf157 Armc8 Tmem165 Cacnb1 Rnase11 9430019J16Rik Heatr1 Glb1 Memo1 Fbxo34 A230056P14Rik
Tlr9 Tap2 Prdx3 Popdc2 Fam221b Top1 Lsm12 Hus1b AV051173 Snord82 Pnisr Ppa2 Hspg2 Zfp420 Lgals3 Pgf Cxcl9 Ddah2 Ddx3y 2610035D17Rik Ccrl2 Huwe1 Sbk3 Mcfd2 Rhot1
Atp6v0e Pigz Pdyn Rab3il1 Alas2 Cnot12 Gstm7 4933417D19Rik Omd BC021614 Camkv Pmf1 Clmb Klhl15 Zfp541 Hsd17b10 Alg5 Arhgef18 Mks1 Btd Rps27 Eno2 Fam174a 4930524O08Rik Pfdn6
Tmem63c Mog Stoml3 Tmub2 Pklr Mios Adrb2 Polr3gl Hsf4 Rgs14 Acer2 Wdr43 Trmt10c Rab26os Mirt1 Esyt2 Chrm4 Myo1h Pglyrp2 Cym Pdzd11 Slc6a3 Bcas2 Nxpe2 Dph3
Rpp21 Zbtb41 Dhx57 6720483E21Rik Dnajc22 Mul1 Pdzd9 Zfp385a Gm1976 Hdac5 Pde6a Dnmt3aos Leo1 Stk35 Aldh3a1 Ddx52 Pnn Unc50 Mir221 Apol10b P2rx1 Cracr2a Aldh2 Ralgapa1 Cep57
Clec18a Mir22 Smndc1 Zscan26 Lin9 Htt Dglucy Pacs2 Rac2 9330020H09Rik Dcaf7 Cfap210 Emc6 Nras Pianp Tbx15 Mapda Slfn14 Rundc1 Acyp1 Zfp39 Ndufc1 Cdkn2c Cdkl5 Bc1
Pex26 Wdr70 Cd22 Vcpkmt Mrc1 4921536K21Rik Calhm4 Il9r Tnfsf9 Dnai1 Itm2a Sumf2 Myb Hey2 Ankrd24 Nck1 Ca1 Il2rg Tacr2 Zfp3 Ube2z Itgax A930001C03Rik Fimp1 Tent4b
Zdhhc20 Zfp54 Zfp341 Slc5a11 Tbc1d31 Camk2n2 Zfp959 Sptssa Zfp932 Scaf11 Snord1b Serpinb1b Slc16a6 Nos2 Rab8b Kcns1 Ccnb1ip1 Rabep2 Lair1 Slc35g3 Ca5b Serpinb7 Ephb6 Pibf1 Cfap20
Gramd2a Zbed5-ps Ints6l Mcpt1 Fa2h Faah Kcna7 Scrn2 Snw1 Etv3 Necap2 Zfp956 Slc35e4 Sdf2 Rgs13 Gps2 Abat Serpinb6a Ppat Map3k20 Get4 Tmem41b Lrp12 Tg AI118078 Art3
Tesmin Dhx32 Mipep Zfp62 Stk38l Chac2 Pdcd4 Hlcs Eml4 Ccnq Clec12a Rbm41 Septin7 Vps9d1 Ubald2 Wiz 9130230L23Rik Ercc6l Nono Alg9 Ccdc154 Rgs9bp Ints5 1300002E11Rik Mob3b
Zfp644 Smarcd3 Galnt1 Tceal9 Xpa Tmem253 Ebf4 Cks2 Cpox Lig1 Ddx17 Rsph9 Necab3 Gstk1 Klc4 Bivm Zfp882 Cops4 Drc2 Tedc2 Dhx40 Ranbp3 Fbp2 Fank1 Gclm
Dnajc13 I730030J21Rik Gdf1 Armc9 Atg2a Smad6 Xpr1 Selenot St7 Tex14 Snord17 Pmel Hcn3 Eva1c Zfp1006 Gm12191 Hip1r Slc16a3 Gng5 Tex10 Top2b Ly6e 9030204H09Rik Or55b3 Gpcpd1
4933413J09Rik Cep135 Myg1 Slc35a2 Platr4 Fbf1 Farsa Cmtm4 Treml2 P2ry14 Nudcd2 Mrpl4 Tmed8 Gdf9 1600010M07Rik Dnajb3 Ceacam19 Marchf5 Serp2 Exoc3l4 Agtrap Ccdc80 Pigp Vps35 Taf15
Neurl1b Gtf3c4 Tmem151a Cmtr1 Pak1 Dcaf6 Cacng1 Rad23a 4933401D09Rik Katnbl1 St3gal5 Nadk Tmem121 Rag1 Wars1 Gm16861 Cdkn1c Marchf8 Calcrl Glyat Tmem50a Kpna1 Pml Actl11 Ezh2
Pym1 Arhgap23 Klhdc1 Bbs4 Snord42b Tulp4 Psip1 Acy3 Fabp3 1700016G22Rik Tmem210 Cacna1g Sav1 Wtap Pldi Mir686 Recql Pinlyp Klhdc8b Ncapd3 Spef2 Cenpf Ssh3 Sult5a1 Gda
Dnaaf2 Stkld1 Ptprs Atp6v0c Ythdf3 Rhobtb2 4930419G24Rik Chmp1a Kpna4 Piwil4 Tmem205 Plpp7 Brwd3 Kel Trmt1l Tbc1d8b Chd8 Kctd12b Smpd3 Prkd3 Rtbdn Tfb1m B3gnt7 Ccn5 Sap18
Gabrr3 Nlrc4 Tent5d Akap10 Sde2 Wdr81 Setmar Oxsr1 Pdia2 Nipsnap3b Mir5114 Spns3 Zfp276 Rapsn Rnf40 Actrt3 Crisp2 Ankrd48 Musk Stat5b Rbms2 Scaf8 Hes7 Kat2a Papola
Gm5547 Prpf40a Cdc42se1 Nup210l Tlcd5 BC049715 Il1b Gm8363 Birc2 Paics 4930449E18Rik Susd2 Tomm6os Scd3 Gatad2b Rab34 Il12rb1 Kat2b Tph2 Spire1 4930578N18Rik Ilrun Gpatch11 Prkce Gsdma3
Cpt1c Vax2 Rprd2 Pja2 Usp9x Zfp26 Ccnd3 Snord72 Dpcd Lclat1 Flot1 5330413P13Rik Per1 Atp6v1e2 Poldip2 Adamts10 Gfer Pura 2810025M15Rik Pmm1 Lcp2 Taf8 Smpd5 Wdr26 Lck
4930414N06Rik Ppcdc Tmem115 Atg4d Pigv Nupr1 Glg1 Cog5 Gpt 4930515B02Rik Slc39a2 Smim20 Rlim Smim45 Sec24a Rnf128 Gpbar1 Ssrp1 Reep6 Ppp1r18 Septin12 Pir Mmp11 Dus4l Nt5c3b
Gm15708 Sepsecs Fn3k Aplp2 Ackr1 Comp Gen1 Dicer1 Camk1 Tmbim4 Atg4b Traf3ip2 Lpin2 Radx Glt28d2 Bkgd Gpr82 Wdr35 Porcn Sppl3 Fbxo11 Prr15l Fkbp4 Zfp608 Siva1
Prmt2ip Dkk4 Yae1d1 Vezf1 Ecd Fndc7 Nup88 Zfp53 Ddx6 Lgals1 Kif21b Carinh Rdh1 Dennd4c Chmp1b2 Tmem237 Dynlt5 Nol3 Dhrs4 Angpt1 Nrgn D730005E14Rik Armc2 Birc6 Lmod3
Homez Ppp1r1b Pdpk1 Mfsd6 Cpne3 Tmbim7 Rai1 Sec24c Kcnab3 1700031P21Rik Sgk3 Slc25a30 Hsd3b6 Gm11627 Trim62 Sun2 Ift43 Mbtps2 Mrpl55 Aftph Pcyt2 Zfp128 Bnip3l Dap Cpa1
Serbp1 Ca9 Msantd1 Tbl1x Liat1 Arhgef40 Dlg4 Fndc5 Sh3glb1 Kri1 Pnpt1 9330182O14Rik Mir3960 Wdr25 Ifi27l2a Phf8 Faap100 Shroom1 Fbxo6 Slc6a9 Inf2 Ccdc15 Pes1 Cfap276 Amigo3
Taok1 Rps6kb1 Mkln1os Prkar1a 4933406C10Rik Morn5 Ssmem1 E2f8 Tpcn2 Ndst2 Ttll10 Tmf1 Triobp Abcg1 Rapgef1 Dydc2 Mtg1 Rnf224 Ddx31 Oas2 Timp1 Rgs11 Snora74a Orc6 Lekr1
Arf4 Zmynd11 Aggf1 Spdye4b Snora61 Adra1a Hnrnpa0 Psme3ip1 Fscb Zxdc Birc5 Rnf222 Nectin4 Mrps18a Hoxc6 Lyst Med11 3830403N18Rik 4930474N09Rik 3830408C21Rik Ocrl Dzank1 Gm14207 Nup160 Inpp5j
Smad2 Stn1 Nherf2 Wdr46 Parp16 Ppp2r5e Slc25a24 Or55b4 Agbl3 Slc25a43 Adamtsl4 Ube2i Top2a Plpp1 Frmd5 Ormdl3 Spatc1 Aars2 Plscr2 Clec4a2 Npy4r Hyls1 Prdm11 Pals1 St3gal4
Mff Ip6k2 Pglyrp1 Rab13 Naaladl1 Cyp4f41-ps Brcc3 Ripply1 Mpzl2 Igfbp5 Alg6 Fgf1 Gm9895 Usp6nl Pbrm1 Dnaja4 Strn4 Mpc1 Cul7 Fuom Rhot2 Acot6 Utp18 Ap2m1 Gpr160
Dgkq Or8h10 Tuba1a Aknad1 BC048602 Vps72 B3gnt4 Mrpl24 Ripk2 Suv39h1 Racgap1 Agfg1 Mknk2 Sh2d4b Hacd3 B3galnt2 Inpp5f Kat6a Ncaph2 Ptx4 Ap4e1 Aipl1 Csf2 Spon2 C1rl
Vkorc1l1 Sap18b Fbxw7 Scgb3a1 Gramd1c Prss22 Clpx Cgnl1 Dusp3 Zeb2 Kpna3 Acp3 Fam241b Gm11696 Bak1 Dazap1 Hpdl Nsmf Malat1 Crk Snord73b Slc25a19 Arl6ip6 Ttll9 Lgals4
Itih5 Trim46 Gid4 Hbq1b Svip Ppp1r10 B4galt5 Rasd1 Klra3 Ginm1 Akt3 Ppp2r3a Zc3h12d Trp53cor1 Pofut1 Cyb5r3 Vill Sec11a Gm15612 6820408C15Rik Ppan Rasa2 Spdya 1700092C10Rik Aph1b
Gpr132 Adam21 Nos3 Slc25a44 Trappc1 Ubap1 Bag3 Acsl4 Zfp638 Dusp7 Ccm2 Gm19434 Skp1 Wnt8a Mapk6 Gm13286 Mrpl35 Lcp1 St6galnac1 Mcemp1 Sema4a Nlrc3 Tnfrsf12a Or6k2 Dync2h1
Arhgdig Stk25 Sdha Nr5a2 Gca Art5 1810034E14Rik Rnf17 Sh3kbp1 Dcst1 Mpp3 Msh2 Hes1 Zfp51 Tnip2 Lipt2 Aff3 Dnajb9 A330023F24Rik Vps13b Rida Batf2 Ttc7b P2rx3 Mlip
Grb2 Snora28 Tnfaip8l1 Atrip Aldh3a2 Chrnb1 Capza2 Inca1 Icam4 AI463170 Ppp2r1a Pink1 Cln6 Wdr19 Fam167b Ier2 Natd1 Itgae Thap4 Usp34 Rabep1 Ftx Zfp148 4930478L05Rik Borcs7
Uqcrc2 Krtcap2 Usp46 Ano10 Gm10536 Minpp1 Pfn2 Ints4 Lamtor5 Vdac1 Aar2 Cttn Nckap5l Dcakd Rpl23a Ypel5 Snd1 Spats2 Hectd1 Tulp1 Sft2d3 Fbxl17 Snx15 Anp32b Mapkapk3
Eloa Itpripl1 Chct1 Sv2a Trim32 Gal3st2c C3 L1cam Snrpf Exoc6b Ylpm1 Macir Thsd1 Cdc42 Fcgr3 Tctn3 Zfp81 Nav1 Gemin2 Psmb8 Mapkap1 Msi1 Smim33 Tspan32 Il1r1
Xaf1 Trim7 Hdlbp 1600014C23Rik Jpt1 Pafah1b1 Tkt Tsen54 Mta3 9130008F23Rik Zfp410 Nudt14 Cutal Sap25 Lrrn4 Prkar2b Casc3 Pbdc1 4930565D16Rik Xpo4 Gapt Isca1 Bicral Gm16617 Ubtd1 Ube2v2
Inpp1 Lgals3bp 0610040F04Rik Pde2a Gsdma Cep112 Ptch2 Rrp8 Parvg Zcchc3 Mfng Zkscan1 4930417O13Rik Etf1 Rad54l2 Nr2c2ap Senp8 Dao Hmgcs2 Efhc1 Lyl1 Sgcb Runx3 Dtd1 2410004B18Rik
Ces2g Kcnn1 Ipo13 Nkx6-3 Cpsf1 Ier3 Neu1 Rft1 Bhlhe40 Fli1 Chic2 Osbpl8 Crb3 Mir5098 Plaa Ldlr Ehf AA465934 Ptges3l Foxj1 Samsn1 Rtkn2 Ugt1a6b Cebpg Treml6
Phka2 Psmb9 Aifm1 Nt5dc1 Mir744 Mir92-1 Papln Fgfbp3 Fbxo43 Tnfaip8l2 Pla2g1b Ndc80 Spn Snhg5 Spred3 Med31 Mindy2 Mir3471-1 Nox1 Bex4 Prim1 Rabggta C1s1 B330016D10Rik Hsh2d
Cep350 Cdk17 Glt8d2 Pnma1 Mir15b Pira1 Appbp2os Klra1 Atf1 Dhx16 Tgm4 Ndel1 Ermap Cenpv Sat2 Cidea E2f5 Ankrd2 Paqr7 Gm7244 Rps6kl1 Tspan17 Erich4 Rc3h1 Mxra7
Ccs Ssh2 Ctdnep1 Erbb3 Mrgprh Lmbrd2 Lmo2 Nemp2 Nucks1 Ankrd37 Nckipsd Vmo1 9230112J17Rik Eif3g 6030468B19Rik Csk Prps1 Dvl2 Agap3 Ada Tmem91 Abhd16b Nxph4 Agpat1 Nags
Enpp4 Ywhah Tm7sf2 Dennd1b Bap1 Pde6g Wdr82 Or2y3 Tex261 Mir223hg Atp5pd Rcn1 Sdsl Ptges3 Axin1 Mir92b Hdac4 Vkorc1 Gm10069 Plcb3 Mkrn1 Gna13 Cd200r3 Phf7 Mir5133
Scpep1os Llgl2 Lat2 Slc7a8 Sqstm1 Dock10 Ndufb8 Eif2ak2 Tm4sf5 Cers5 Gm6607 Cda Zfp518a Akap8l Slc26a9 Acot7 Lman1l Ugcg Gm9920 Peli3 Cdc50a Crybb1 Kbtbd8 Fance C2cd2l Kctd4
Usp24 Csnk1e Ywhaq Olr1 Ell3 Isoc1 P4ha2 Sec22c Rheb Snx1 Msh6 Gata1 Ptgir Dock7 Csf2rb Dqx1 Ankrd44 C5ar2 Cpeb3 Kpna2 Plekhh1 Alg13 Vps54 Trp53bp2 Adamts6
Atad2b Hgsnat Anxa3 4930506C21Rik Ids Srf Plekhb1 Mkrn2os Actl6b Cdc42ep5 Uty Agr2 Eif1 Rtn2 H2ac19 Cdkl3 Ftdc2 Rnf180 Ralgapa2 Stpg1 Zfp945 BC033916 Pard6g Trim26 Ccdc85b
Setd2 Lrrc75a Cenpk Phlda3 Nt5m Grin2d Map2k4 Rbm48 Mtfr1 Gm10516 Pold2 Mier3 Cep83 Rnf214 Pank4 Acox1 Scml4 Cenpc1 Mir1983 Lrrc46 Lyn Arpc5 Islr2 Ppp1r12c Dag1
4930444M15Rik Lpxn Lin7c Gmps BC055111 Atp5mf Snord83b Tmem190 Fth1 Myo1c Ccdc127 Noxa1 Mbd2 Cpq Gdf5 6230400D17Rik Psmb1 Aasdhppt Chchd3 Terc Il22ra1 1700025M24Rik Lims1 Mrps18b 3300005D01Rik
Msh5 Bclaf3 Osbpl7 Fnta Srgap3 H2bc27 Csf1r Hormad2 Fer Alkbh4 Drc12 Tlr5 Pik3r6 Prnp 4930577N17Rik Foxred1 Stx1a Oxsm Mip Tm7sf3 4922502N22Rik Nrm Timm8a2 Serpinb1a Dhcr7
Bnip1 Fam169a Snora69 Flicr Mx1 Tmx4 Dok2 Msh4 Slc29a1 Ccdc74a Fcna Ccdc167 Ndfip2 Etnk2 Tnfsf13b D5Ertd579e Arhgap15os Ptprj Ifit2 Gng2 Cdca7l Zmym1 Tuba4a Yipf3 Fibcd1
Eif5a2 Rabgef1 Pomk Fut4 Vars1 Aifm3 Fgr Atp1b3 Gm2848 Kansl1 Flywch1 Paqr5 Zfp746 Cep295 Atad5 Klhl12 Pof1b Dmtn Bloc1s4 Mir9-2 Ggt5 1700025G04Rik Mir3971 Rnf115 Zmiz2
Snrnp70 Slc35b3 Tnf Endov Colec11 Lamp1 Alpk1 Wdr74 Lrrc39 Nek6 Alms1 1810064F22Rik Kifc3 P4htm Hexa Rigi Tap1 Pcsk7 Gypc Adissp Tmem60 Mical3 Mmp9 A930003A15Rik Kctd5
Dnajc4 Errfi1 Olfm2 D17H6S53E Plau Glrx2 Elf4 Adpgk Safb2 Ca12 Gpank1 Slc44a2 Hccs Acsl5 1700009J07Rik Fam78a Tm9sf1 Ggt6 Slc24a5 Nudt16l1 Snord93 Nfic Ykt6 Tspan3 Ifi47
Syap1 Gm20735 Glo1 Rdh11 B4galt1 Coq10a Impa2 Six2 Map1s Mon1a Bmi1 Tmem95 Pkmyt1 Cdc5l Lnpk Nusap1 Gstm1 Ccr2 H2-L Shprh Birc3 Slc25a13 Irf7 Eps8l3 Far1 Cd80
Bcl6b Mtx3 Aim2 E2f4 D330041H03Rik Acp5 Plcg2 Lilra6 Bola1 Ccdc117 Nos1ap Mkln1 Cd3e Ddx39b Tmem121b Chchd10 Snord42a Dkc1 Dapp1 Cyba Slfn4 Ppp2r5d BC005561 Tfam Fbxo30
Tm9sf2 Cxcl3 Zdhhc23 1700065D16Rik Stk3 Itfg1 Irf9 Atl2 Bysl Timm23 Hsp90ab1 1700025N23Rik Cct6b Mtss1 Ankrd34a Hnrnpab Tmcc1 Brpf3 Pira7 Rictor Abhd15 Foxj3 Ankrd40 Mycbp2 Heatr5b
Fastkd1 Slc7a15 1700003M07Rik Card6 Sfmbt1 Tsc22d3 Mcm9 Fut1 H2ac22 1810013A23Rik Cntd1 Rnf11 Mbtd1 Ddx43 Itm2b Grap2 AU021063 Cd72 Cahm Plvap Fasl Slfn5 Krcc1 Padi2 Atrx
Cdpf1 Syna Arhgef4 A230028O05Rik 1700096K18Rik Itpk1 Serpinb9 Cyth1 BC028528 Atp6ap1 Lpo BC017158 Mir152 Ciao1 Cyp4b1 Usp32 Gtf2f1 Pfn3 Ddhd1 Dmbx1 Gtf2h5 Tmem52 Runx1 Serpinb6b Spry1
Aatf Bin2 Cpeb4 Osbpl11 Rcn3 Atp2a1 Dr1 Evi2a Stimate Cyp2d26 Kazald1 6030498E09Rik Usp28 Uqcrq Mrps9 Mink1 Cops7b Elovl7 Ctse Cibar2 Thy1 Rnase6 Rps27rt Rab5a Or2y1e
Morc4 Pknox1 Ccdc17 H2-M3 Kdm5b Mir1967 Kdm5c Rrp1b Ubl5 Tubb3 Pip4k2a Psmd11 Srbd1 Gm7367 Fcho1 Mgat4e Cyb5r4 Tmem164 Zrsr2 Gkn3 Exog Pcnt Usp49 Chn1 Tst
Efna3 Gopc Opa1 Pum1 U2surp Pitx3 Trmt10b Tulp3 Pnpla8 Zfp943 Rab3gap1 Prcc Smox Or7e176 Fam241a 4732471J01Rik Pacsin2 Atp6v0c-ps2 Cep68 Hacl1 Mlst8 Plac1 Gsn Soat1 Mre11a
Nthl1 Jund Mir320 U2af1 Rapgefl1 Atp5po Cpne6 Klhl10 Ppp6r2 Sass6 Nup98 Pex13 Plxna3 Pigq Igfbp6 Gm11545 Peak1 Gdf15 6530411M01Rik 1700001G11Rik Pdzd8 4933431E20Rik Mafg Dtx2 Hoxb13
Sft2d1 Mapk14 Mei4 Sypl1 Mpp1 Pfkm Appbp2 Gpx5 Gm16894 Marchf9 Aox1 Homer1 Zmat1 Ptger3 Gm9079 Arrdc1 Nkx2-6 Ppm1f Asb17os Mir150 5730405O15Rik Ggnbp1 Ppp1r36 Slc35e3 Syp
Slc9b2 Gpx4 Kif11 Gm15850 Mir3061 Sesn2 S1pr5 Btnl2 Ssc4d Cd320 Sting1 Ltk 3110040N11Rik Chst10 Slc23a1 Fzr1 Il4i1 Cdk9 Vps45 Plec Aif1 Rarg Cdkl4 Glod5 Glmp
Sec22b Cyb5b Fam168a Tesk1 Smurf2 C1galt1 Crb1 Slc52a3 Samd10 Ppp1r13b Fez2 Smtnl2 Clec2m Tom1l1 Poll Fcgrt Slc25a38 Ca8 Msantd2 Ephb4 Adamts13 Top6bl F11r Eid3 Panx3
Donson Mgl2 Mier2 Sptb Zcwpw1 Nlrx1 Timm8a1 Gpsm3 G6pc3 Pigk Btbd19 Dip2b Cap2 Kmt5a Eif4e S100a5 Cmpk2 Crbn Zscan2 Tspan18 Wdr90 Ropn1l Spata21 Elp5 F630206G17Rik
4930455D15Rik F2rl2 Camkmt Sf3a1 Nek8 1700096J18Rik Galk1 A230108P19Rik Ccsap Tsc2 Slu7 Mettl28 Vgf Aqp8 Snx9 Snora2b Strn Adap2 Clec10a Ube2d3 Zfp36l2 Btbd9 Gmfg Ctsj Mdc1
Pdxk-ps E230025N22Rik Sh3yl1 Rab25 AA414768 Rab7b Pkd1l2 Dnase2b Zfp346 Supt4a Mxra8 Sgf29 Slc17a7 Blmh 9330151L19Rik 1700102H20Rik Csnk2b 1700122O11Rik Cysltr1 Mrpl3 2210409E12Rik Ntaq1 Btbd16 Tspan1 Cyp4x1
Anxa2 Rnase1 Patl2 Adam8 Spata1 Pitpnm1 Golph3l Arf1 Lif Lrp10 Pgap2 Tmbim6 Itgb7 Ip6k1 Tnfrsf18 Ube2h Kif3c Numb Ticam1 Gemin6 Chst15 H2ac4 Il10ra Sanbr Smim26
